Organism: Homo sapiens
Source: miEAA, miRTarBase mature

microRNAs (37):
hsa-miR-653-5p, hsa-miR-106b-5p, hsa-miR-4796-3p, hsa-miR-374a-5p, hsa-miR-4786-5p, hsa-miR-369-3p, hsa-miR-6078, hsa-miR-5692b, hsa-miR-544b, hsa-miR-4433a-3p, hsa-miR-374b-5p, hsa-miR-7162-3p, hsa-miR-5692c, hsa-miR-340-3p, hsa-miR-5590-3p, hsa-miR-519d-3p, hsa-miR-6849-3p, hsa-miR-205-3p, hsa-miR-526b-3p, hsa-miR-17-5p, hsa-miR-548ah-5p, hsa-miR-548c-3p, hsa-miR-20a-5p, hsa-miR-3609, hsa-miR-142-5p,
hsa-miR-106a-5p, hsa-miR-6827-3p, hsa-miR-652-5p, hsa-miR-4768-3p, hsa-miR-3165, hsa-miR-20b-5p, hsa-miR-548s, hsa-miR-93-5p, hsa-miR-3190-5p, hsa-miR-3926, hsa-miR-6771-3p, hsa-miR-5585-3p

microRNA set: LUZP2
